# Filippi syndrome

Organism: Homo sapiens
Source: Alliance of Genome Resources disease annotations
Evidence codes: IAGP association of genotype and phenotype

A syndrome characterized by short stature, microcephaly, syndactyly, intellectual disability, pre- and postnatal growth failure, and facial dysmorphism that has material basis in homozygous or compound heterozygous mutation in the CKAP2L gene on chromosome 2q14.1.

Associated genes (1):
- CKAP2L (cytoskeleton associated protein 2L): implicated, IAGP

Identifier: DOID:0112194
Synonyms: craniodigital syndrome-mental retardation, Scott type; craniodigital syndrome with mental retardation; FLPIS; Scott-Bryant-Graham syndrome; Scott craniodigital syndrome with mental retardation; syndactyly type I with microcephaly and mental retardation
Parent terms: is a autosomal recessive disease; is a intellectual disability; is a microcephaly; is a syndactyly; is a syndrome; is a Facies; is a Growth Disorders; is a Multiple Abnormalities
